# BL5495 (RAD18)

Organism: Homo sapiens
Source: Harmonizome dataset NURSA Protein Complexes
Set type: protein complex
Association: protein-protein complex associations by identification of protein in complex recovered using IP-MS
Measurement: protein complex by immuno-precipitation followed by mass spectrometry

Genes (425):
RIF1, RFC4, USP39, RPL30, RBM25, RCN1, TOP2A, H2BC10, DDX3X, H4C16, GPI, SNRNP200, GATAD2A, PWP2, DLAT, DDX3Y, PUF60, TRIP13, PARP1, RAD50, PCMTD2, RPL4, SYNCRIP, ACTB, EPRS1,
DDX23, COPG1, NUP43, RPS3, RPL18, KDM1A, PCNA, CCAR2, PTBP1, POLD1, CCT4, NUDC, TRIM28, PLIN3, SMN1, EXOSC5, CLTC, NHP2, JUP, SMARCA4, ARL1, MDC1, PRDX1, TAF9, PYGM,
MKI67, YWHAG, HNRNPU, WDR36, PRPF8, HSPA5, GTF3C5, SF3B1, ENO1, H2AC8, DDX5, VIM, MSH6, CDC5L, LARS1, CLASP2, MVP, NUMA1, MTR, EIF4A2, CLIC1, UBR5, SPTBN1, KPNB1, PRKDC,
EXOSC9, RPL11, KIF11, ACTG1, EIF4A3, HSPA1B, EIF4A1, GCN1, NONO, CDK9, GTF2H1, CSTB, ALYREF, HSPA6, UBE2A, ZNF804A, SRRM1, FIP1L1, NOP56, LDHB, SMC5, HNRNPAB, ACTC1, HNRNPH2, SEPTIN2,
TGM3, DKC1, H4C1, CNOT1, EXOSC7, FKBP15, HRNR, SMARCC2, H1-10, MRE11, RPS27A, NPC2, RALGAPB, GAPDH, H2AC7, DDX21, SKP1, RRM2, GATAD2B, ELOB, PPP1R10, AIMP1, RPL15, RPS13, TBL3,
CCT5, RPRD2, SUGT1, EXOSC10, DDB1, FASN, SOS1, EXOSC6, NUP153, SMARCA5, SNRPA, DLD, HNRNPM, YWHAE, HSPA1L, PRDX2, HNRNPR, HCFC1, RPL7, RPLP0, ORC1, RANGAP1, TUBB, RUVBL2, MAP2K2,
RPL12, MYH9, GEMIN5, SHCBP1, RPL23, POLR1C, PDHX, HSPA9, EXOSC3, ARHGEF2, GTF3C3, PRPF19, INTS1, PSME3, NBN, PCBP1, HNRNPD, MTA2, EEF1G, EEF1A1, IQGAP1, ALDH18A1, TKT, S100A9, DDX17,
BBX, CCT2, SLF2, RPS3A, HDAC1, S100A8, ATP9B, DHX9, CCT8, SERPINB12, HP1BP3, PDS5A, EXOSC2, BRIX1, IGFBP3, TUBA1C, RPL29, SRP14, API5, TERF2IP, HSPD1, GTF3C1, TUBB2A, RFC1, TPI1,
RPLP1, GRB2, DDX46, CRTC3, MAD1L1, MTA1, PCMT1, AIP, IVL, NUP93, NFRKB, TRRAP, TERF2, TOP2B, IARS1, DDX52, RPL8, LOC390998, NPM1, POLR1E, PGK1, HLTF, AHNAK, XPO1, QKI,
RAVER1, SF3B2, H1-3, GTF3C2, H2AC18, KHDRBS1, ALDOA, GIGYF2, HNRNPF, JUND, GSTP1, TUBB6, VPS13A, COPB1, WDR5, RPL23A, RPL10A, TPM4, SNX29, RPL3, LTF, C4B, RUVBL1, DDIT4, DIDO1,
TCOF1, EML4, DNAJA1, U2AF2, B3GLCT, SCAF4, RPL21, MPHOSPH6, TOP1, DIAPH3, CAPNS1, TRIM21, ILF2, PRPF3, WDHD1, SYMPK, RPL22, TPR, ABRAXAS2, CLASP1, SH3GLB2, EXOSC4, ACTBL2, MARS1, ZBTB40,
RPL24, HSPA4, SMC1A, MAP2K1, USO1, CRBN, EXOSC1, RPS2, PTF1A, CNN2, TUBA1B, SLF1, DNM2, RPS8, MBD3, CPSF7, CCT3, PKM, LRRC10, DSP, EFTUD2, H2AZ2, DDX39A, EEF1A2, SNRPD2,
PDCD10, SEPTIN7, RARS1, CHD8, RPL5, SPRR3, RPS23, TUBB4B, SF3B3, RPL7A, EIF2S2, RPL27, PPP2CA, PUM1, DYNC1H1, PYGL, SMARCE1, PGD, DDX50, CRNN, LYZ, HNRNPK, FLAD1, HNRNPC, TXN,
EIF5B, HDAC2, RPS9, RPL28, LMNA, RPL19, HSPA2, CPSF6, MED23, SF3A1, ZNF106, YWHAB, ANXA2, ZNF185, SRSF7, SPTAN1, RBMXL1, POLR1A, INTS4, RPL10, RPL6, PPCS, FBXO28, HSP90AB1, RPL31,
FUS, HNRNPA2B1, RBM39, HNRNPA1, EBNA1BP2, ACTG2, ZNF746, VCP, EEF1D, KIF23, NUDT21, HSPB1, CRTC1, DDX19A, PSMD2, NSMCE2, LDHA, GTF2I, UBA1, SMC6, MTREX, RPS7, SERPINB1, AKAP8L, DHX15,
PRPF6, RACGAP1, ACTL6A, RPS4Y1, NAT10, XRCC6, HSPA8, BAG6, NOLC1, RPL13, TUBB7P, EXOSC8, SFPQ, PSPC1, RAD18, ARRB1, FHL3, HSP90AA1, ANXA1, U2AF1, TARDBP, RPLP2, RPS24, YWHAZ, RPS4X,
TUBA4A, HELLS, RFC2, HSP90B1, RBBP4, ACTN4, TUBA3E, LCN1, FLNA, PBRM1, KARS1, CLTCL1, ATAD5, RFC5, ZNF148, TPM3, NDRG1, NUCLEOLIN, PCBP2, MATR3, SMARCA1, CAPZB, CCT7, TPX2, SOS2
